ZNF735 (zinc finger protein 735)
Homo sapiens, ChEA3 tissue library, colon

Content: genes co-expressed with the factor in samples of this tissue

Co-expressed genes (300):
RP1-140K8.3, RP11-395N6.4, GS1-54N10.1, RP11-753B7.2, UBTFL5, RP11-561O4.1, RP11-419M24.1, RPL38P1, HYAL6P, CTC-303L1.1, RPL17P35, CCNHP1, RP11-28O3.1, CXorf66, RP4-725K1.1, CTD-2299I21.1, ADAM3B, OR4A12P, RNF19BPX, NF1P2, GTF3AP1, RP11-235D19.4, GKN3P, RP5-1049G16.4, RAB28P2,
RP1-69E11.3, NIFKP1, RP11-626I20.2, RP3-474G15.1, RP4-728D4.3, PRAMEF14, CTC-457E21.4, OR5F1, TRIM53AP, VN1R64P, YTHDF1P1, TRAV7, OR3A2, MTND1P28, FAM217A, AC011242.5, PRAMEF10, RP11-402G3.6, ALOX15P2, RP1-127L4.10, BPIFA4P, YME1L1P1, RPSAP64, RP11-200A13.3, OR7E18P,
RP4-792G4.3, RP11-185O21.1, HNRNPDP2, RP11-109G23.1, ZNF90P2, OR8J1, C10orf120, MRE11P1, AC114783.1, OR6B2, RP11-308N19.5, DYDC2, NEK4P3, PIEZO1P2, IFNWP5, VENTXP7, RP11-162I7.2, RP11-429P7.1, RP11-9G10.1, CH17-13I23.1, KCNK18, CYCSP26, NDUFA5P1, CT62, RP11-39H3.1,
VRTN, C10orf67, FCF1P6, DPPA2P2, AC112220.2, BRD7P1, RP3-419C19.3, PSG6, RP11-218D6.3, POTEH, OR4A18P, COX5BP8, CLNS1AP1, GCSHP2, SAMD7, AP000936.5, OR1J1, AC022153.1, OR1X1P, RPSAP22, VN1R10P, KLF4P1, RP11-15D14.2, ICE2P1, RP11-95P2.4,
APOL5, RP11-744O11.2, ETF1P3, CTD-2119L1.1, EEF1A1P40, OR2D2, RP11-286H14.2, OR5H7P, AC009313.2, CTD-3233P19.8, HIGD1AP2, BCRP9, RP1-274L7.3, OR9I3P, RP11-204M4.1, RP11-179G8.1, TMEM202, RP11-59K5.1, GRPEL2P1, AC092646.2, NANOGNBP2, SPATA31A1, CCDC190, PSMB7P1, RP11-737F10.1,
RPS12P10, RP11-163O19.11, SPANXN1, OR10AK1P, NANOGP8, AC010468.3, SDAD1P3, IFNWP18, RP11-1059L18.1, RP11-317G22.2, RP11-967K21.2, PHB1P8, RP11-776K3.1, RP11-30P6.1, AC019178.3, COPS8P3, RP5-1092L12.2, MTND1P26, IFNA6, OR8H2, SPZ1, RPSAP73, SERPINA12, PRAMEF35P, ELOCP24,
RP11-167P22.5, GSG1L2, CHCHD2P5, DEFB106B, GTF3AP6, RP11-14J7.7, FAM90A28P, RP1-72A23.1, DMP1, OR4A16, OR5T1, CTC-311G1.2, CHCT1, ARL2BPP7, RPL21P43, RP11-405F3.2, FTLP18, ACTR6P1, RP11-326A19.2, RP11-44N17.2, CTC-280C13.1, RP11-428I12.1, OR2B3, RP11-313I2.7, RPSAP35,
CUL1P1, SLC20A1P2, OR4C48P, OR6R1P, GJE1, RP11-132J14.3, PABPC1P9, RP3-378P9.2, HMGB1P25, BUD31P1, OR6Y1, RP1-154J13.2, RP11-744J10.2, RP11-18O15.1, RP11-795A2.3, TAS2R16, RP11-545E8.1, TRIAP1P1, OR2U2P, MTND1P2, RP11-1072C15.7, RP11-542E6.3, FRG2DP, MTND2P26, OR5G1P,
MRPS17P3, GMCL2, RP11-597K23.1, ELOCP3, CTD-2183H9.3, RP11-360K13.2, MRPS21P6, AC000077.2, MTND4P8, C1orf87, DUTP8, RP11-203I16.7, AC008746.10, RPL34P3, RP11-629O19.1, PSMA6P3, GPR148, CNN2P2, ANKRD20A10P, RP11-22C8.1, RP11-98E6.1, RP11-386B1.1, RPS3AP14, RP11-56P9.11, GYG1P2,
HNRNPA3P14, RP11-390F10.3, RP11-468N14.12, RP11-118B18.3, GEMIN2P2, RP11-747E23.1, RPL23AP80, NARS1P2, OR5AN2P, OR10Q2P, RP11-166J22.1, RP11-408E5.4, MTND2P15, OR2U1P, DEFB104B, GTF2IP22, POU5F1P7, RP11-556O9.4, RP11-78E6.1, RP11-299A16.1, RP11-72M10.7, RP11-719C20.1, ZNF840P, DUX4L35, CYP2G2P,
POU5F1P6, RPS28P8, TRAV9-1, RP11-360A9.3, TVP23BP1, SAGE4P, RP11-189G24.2, FRG2MP, MTND4P11, OR4K12P, RP11-843B15.1, GAPDHP57, RP11-163O19.1, RP11-522B15.1, OOSP1P2, AP000648.3, SYT6, PIGPP4, KATNBL1P1, RPL21P54, HSPE1P14, ABCF2P1, MEMO1P3, TUBB8P2, AL022344.2,
RP11-289E15.1, FRG2FP, LUZP4P1, GLYATL1B, UBE3AP2, RP11-379B18.1, AC113618.2, SYCN, RP11-129I12.3, AC023128.2, CTB-95D12.1, OR4D10, SIGLEC31P, MTCO1P5, DEFB104A, RP11-580P21.1, VN1R53P, H2BW1, NEK2P2, RP11-215I16.1, ZNF723, XXBAC-BPG13B8.11, AC002984.2, CXXC1P1, RP4-813F11.3
